# SAR1B

Organism: Homo sapiens
Source: miEAA, miRTarBase mature

microRNAs (82):
hsa-miR-105-5p, hsa-miR-1207-5p, hsa-miR-125a-3p, hsa-miR-1272, hsa-miR-1277-5p, hsa-miR-154-5p, hsa-miR-196a-5p, hsa-miR-2053, hsa-miR-208a-5p, hsa-miR-208b-5p, hsa-miR-27b-5p, hsa-miR-302a-3p, hsa-miR-302b-3p, hsa-miR-302c-3p, hsa-miR-302c-5p, hsa-miR-302d-3p, hsa-miR-302e, hsa-miR-3143, hsa-miR-3180-5p, hsa-miR-33b-3p, hsa-miR-34b-3p, hsa-miR-3529-3p, hsa-miR-3614-5p, hsa-miR-3665, hsa-miR-3671,
hsa-miR-3689d, hsa-miR-371a-3p, hsa-miR-371b-3p, hsa-miR-372-3p, hsa-miR-373-3p, hsa-miR-382-5p, hsa-miR-3977, hsa-miR-423-5p, hsa-miR-4282, hsa-miR-4421, hsa-miR-4473, hsa-miR-455-3p, hsa-miR-4637, hsa-miR-4671-3p, hsa-miR-4684-5p, hsa-miR-4736, hsa-miR-4763-3p, hsa-miR-4773, hsa-miR-4803, hsa-miR-515-3p, hsa-miR-519e-3p, hsa-miR-520a-3p, hsa-miR-520a-5p, hsa-miR-520b-3p, hsa-miR-520c-3p,
hsa-miR-520d-3p, hsa-miR-520e-3p, hsa-miR-520f-3p, hsa-miR-525-5p, hsa-miR-548ae-3p, hsa-miR-548ah-3p, hsa-miR-548aj-3p, hsa-miR-548am-3p, hsa-miR-548aq-3p, hsa-miR-548av-5p, hsa-miR-548j-3p, hsa-miR-548k, hsa-miR-548n, hsa-miR-548x-3p, hsa-miR-556-5p, hsa-miR-5699-3p, hsa-miR-593-3p, hsa-miR-607, hsa-miR-6134, hsa-miR-6500-3p, hsa-miR-6516-3p, hsa-miR-656-3p, hsa-miR-6732-3p, hsa-miR-6818-3p, hsa-miR-6851-5p,
hsa-miR-6880-5p, hsa-miR-6895-3p, hsa-miR-7150, hsa-miR-7844-5p, hsa-miR-7847-3p, hsa-miR-7853-5p, hsa-miR-8054
